Organism: Mus musculus
Source: miEAA, GO Annotations indirect mature

microRNAs (7):
mmu-miR-125b-5p, mmu-miR-23a-3p, mmu-miR-27a-3p, mmu-miR-29b-3p, mmu-miR-425-5p, mmu-miR-467a-5p, mmu-miR-9-5p

microRNA set: establishment or maintenance of transmembrane electrochemical gradient (GO:0010248)
